Gene list: H3K9me3 skeletal muscle myoblast hg19
Species: Homo sapiens
Database: Enrichr library ENCODE Histone Modifications 2015
Set type: genes marked by a histone modification in a cell type, from ChIP-seq
Resource: http://genome.ucsc.edu/ENCODE/downloads.html

Genes (2000):
KRTAP4-1, TRAPPC8, VSIR, PNMA2, DKK2, MIR3689A, TMOD1, FAM163A, HOXD3, CHCT1, ZNF597, PCDHGA3, ALS2CL, SYCP2L, DHX40, FLJ46257, RPSA2, CCDC89, NLRP4, LUZP2, MSX2P1, CFAP161, TBX20, HEXA, CCN5,
GRM6, TAS1R3, MIR154, COX6A2, MIR3689D1, TMEM97, ZNF260, TMEM59, LINC00304, ALX1, TNP2, MATN3, GRHL2, ATXN8OS, NSUN7, MIR4639, NKX2-6, CHODL, PIEZO1, AJM1, GPR6, CCER1, FUT4, PCDHB7, VANGL1,
TTC22, MIR155HG, FABP6, RPL10A, ACKR5, ENTR1, A1BG-AS1, EPHA5, SNORD115-37, ZNF875, TMED3, OR14C36, PPP1R3D, NOP10, AK1, PCDHA13, MIR4776-1, APOL6, ANP32A-IT1, EPHA4, LOC116437, PTPRD, PKD2L2, FGF14-IT1, FERD3L,
B3GNT9, ZNF221, ECHDC2, OR2S2, CADPS, EBF1, ZNF570, RPP25L, GRP, HSP90AA4P, CSK, LOC729678, DIO1, RPL29P2, ADRA2A, LOC100128811, BLVRB, DGKQ, GPR158, ZNF133, IL36B, MIR1179, FOXA2, CLDN3, SEMA4D,
PCDHB8, CSTF2T, SLC66A1LP, LRRC43, ADARB2-AS1, YDJC, ZNF844, RRP15, LOC375196, GGACT, BCL6B, GORASP2, MIR106B, PPFIA2, ADRA2C, ZNF101, SLC25A6, GLYATL1, LONRF3, ANKK1, RNASEH2A, SLC14A2, VSX1, NOL12, DCAF8L1,
SNORD83B, ATOH8, ZNF773, WT1-AS, COL21A1, TM4SF1, IL17RB, KRT73, PSMD5, NLRP10, FOXF1, LINC00313, TNFSF14, CADM2, SCGB1B2P, LOC100129520, SKAP2, H2AC7, PRDM2, SLC22A12, MIR3667HG, VSTM2L, MIR4417, KCNH4, TARM1,
RNASE7, MYO10, DEK, LOC100130954, TF, TACSTD2, ARPC4-TTLL3, PROM1, POLH, FOXP3, PON3, MIR193A, NALF1, ZER1, UTRN, ZNF793, SNORD115-42, TAFA2, GPR39, LINC01551, RAB3C, TRHDE, CCDC163, FIG4, OTOP2,
NCR2, DLGAP1, PSMB7, ANPEP, YES1, KANK4, LCE3E, ZNF442, SLC4A10, LOC646627, MIR1283-1, ADRB1, XPO5, MIR452, KCNC1, ZFP30, CYP2D6, MAOB, ENOSF1, ZNF585A, TIGD7, LINC00261, ULBP1, ZNF790, HERPUD2,
GRAMD2B, THSD1P1, SNX30, GSC2, RALYL, IGFL4, DSCR4, GPR12, ZNF420, CEP15, UPB1, SERPINB12, RPL27A, SGPP2, ZIC3, TASOR2, LOC145663, CLSTN1, SNORA17A, ELFN1, ALOX5, AP3M2, ZNF124, WNT10B, ZCWPW1,
UBE2J2, BMP4, FOXB2, ZNF829, MIR3200, MIR496, CECR3, ACTR1B, SFSWAP, ZNF560, RNASE13, ZNF826P, ELOA3BP, MIR4476, SCML1, TXNRD1, ATP6V1E1, LOC100289673, CCKBR, ZNF324B, CBX7, MIR543, CLDN14, AGGF1, CFAP58,
ZAR1, LOC728643, NTRK2, PHF20, CPXM1, MIR137, SLC27A2, CFL1, GPR26, KCTD8, H2BC26, ESYT3, RNF32, OR4K13, GSC, LOC400548, FOXG1, SNORD116-8, VWA3B, CADM1, UBE4A, ZNF284, EBNA1BP2, OSBPL8, LMNA,
ARHGAP6, RIPK4, GAA, ZNF10, ZNF611, PBX4, BOLA1, SPEM1, DACT2, LCMT2, MYCBPAP, XK, LY75-CD302, NPNT, USP43, ZNF331, NBPF10, OR13G1, ICAM5, NEFH, CENPBD1P, DSCAM, TM9SF1, LAMTOR1, OR4Q3,
GPR37, CHGA, RAD21L1, PICK1, USP27X, LOC100144602, GPR45, ADAMTS19, SNAP91, MIR380, COX14, NODAL, NOS1AP, ZNF805, DOCK3, MRPS35, SMIM7, TEKT1, PRAC1, PKDREJ, NKX2-4, VLDLR, OTOP1, SHISA6, LATS1,
OR2W3, ZKSCAN7, EIPR1, FZD2, NXNL2, KBTBD13, ST6GALNAC2, ZFP14, ELP2, CLSTN2, ABHD14A, AK9, SECISBP2L, SLC47A1, TMEM161A, SNORD24, MRPL11, ZNF75A, SLC16A14, NKX2-3, RNF39, RIOX1, HSPA2, ARHGAP20, EIF3L,
RELCH, ROCK1P1, DGKK, CX3CL1, EDNRA, CPNE4, YWHAH-AS1, LGMN, ANKRD34C, SV2B, KCNA3, CCDC159, LEKR1, TRIM38, LOC100128505, OR2Z1, NMUR2, NADK2, LOC389023, NOX5, OSBP2, CENPI, MIR1324, PCDHB6, RPRM,
CKB, CERS6, IFT88, CASP2, EML4, TTL, ARHGAP39, KLHL42, PCDHGB5, UCHL1, TC2N, RPS14, POLE2, LOC100130950, TRA2B, MIR802, SLC39A6, MIR4781, BATF, MIR1469, CORO2B, EMC10, MIR3664, NFIC, CFAP57,
UMODL1, SLC6A3, OR2L13, PLAAT2, STOM, TMPRSS13, PCP4L1, FBXO41, LOC100506585, KCNA4, SLC2A10, DPPA2, PSEN1, MIR1276, MIR3689D2, H2BC10, PCDH8, ADNP2, REEP2, ZNF841, PCDHGA5, MAP10, MIR4757, ACRBP, LOC285484,
HTR1A, RASGRP1, KIF12, MIR383, SNORD2, MARK2P9, MAPRE2, CLK4, DIRAS3, TM4SF4, PPP1R14D, LY6H, TCEANC2, CASC16, BHLHA15, DNAI1, H3C4, TMEM62, CYP11A1, CD24, SUMO3, CHFR, EID3, C1QTNF2, PROK2,
HCRTR2, TRIM72, SAMD14, FCN2, WNK3, EMX2, RFWD3, TMEM212, MYL4, LITAF, ZNF681, PNPLA3, SEPTIN11, FRG1BP, SNORA71C, MIR510, HS3ST2, SUB1, PCDHGB4, SLC45A2, EPCIP, PTGER3, DDX56, NAA60, LOC100499194,
PIEZO2, GFM2, NDUFA13, CCNA1, ENTREP2, ECHDC1, LOC642236, CBLN1, ZNF737, C3orf80, MIR26A2, CCDC12, FANCD2, TTTY15, SPEF2, ADRA1A, PIGN, RPTN, MIR3689E, ZNF683, SPTSSB, TSPYL6, FAM131C, ZCCHC12, CD7,
ARG2, MED22, KRTAP11-1, MIR382, UQCR10, MGAT3, HS3ST1, PLEKHD1, SNORA65, SLITRK3, PPP4R4, LINC00479, OLIG1, GABRB2, ALDH1A2, HORMAD2, ASB2, OTP, AURKAIP1, ZNF98, KRTAP4-3, MIR1234, ERVMER34-1, TRANK1, PPIL4,
GP1BB, LMTK3, LINC00466, HNRNPK, CCDC102A, P4HA3, GAREM2, SYCP1, NOL4, CCDC63, CNNM4, PABPN1, PRAC2, OR2M5, PTPRU, KCNQ1, SLFN13, CCDC184, BIRC6, CDC27, OR2AT4, PCDHB12, CHRM4, OR2T1, SLC6A4,
TDRD9, SYCE1, MIR4290, OMP, DMRTA1, TMEM248, HDGFL1, H2AC25, ADCY5, MIR4488, DGKZ, LYSMD4, MIR1257, STPG2, LOC100288842, KCNK13, RANBP10, LOC389705, LRRTM1, LRRC14B, FRG2C, SHCBP1L, KRTAP12-4, LOC285548, ZNF18,
SLFN12L, PTP4A2, MYH7, ZFY, KBTBD7, SIVA1, APBB1IP, C14orf39, MIR3201, MRPS11, MIR4761, NTN1, RAB37, RELL2, ZNF585B, BCL2L10, RASEF, ACHE, EPHA7, TMEM240, LOC100506730, SNORD36B, GALE, RPS6KC1, IGSF3,
FOLR3, ZNF883, GLB1L3, POU4F3, FEZF1, LOC389458, SDF4, ELAVL3, EHMT1, TTLL2, FAM124A, PPP2CB, CENPH, SPIDR, LRRC10B, CMTM3, CDIP1, FAM131B, CLDN7, TMEM185B, LOC285593, PRPH, C11orf91, LOC400680, BSX,
TARBP2, EBF2, RBM15B, GSX1, NDUFA6, GSX2, TP73, H4C6, LOC441242, DNAAF11, PAK6-AS1, CHST14, WIF1, GPR78, C8orf48, ZNF528, LOC284385, SHOX, SOX3, LOC100526771, LOC647107, SHISAL2A, TRAM2, PAX1, TPM1,
ONECUT2, LY75, TSSK6, GCSAML, BPIFB6, PIANP, UCP1, FAM110C, MAGEE2, TRMT2A, BRCA2, C2CD4B, IRX1, PROKR1, RAB14, TADA3, GRIN3A, TBC1D3F, CD300C, HDAC3, H1-1, MMP11, GGT1, ZNF404, MEST,
CYP2J2, ACOT2, KYAT3, PHETA2, DMRTA2, MIR218-1, CCDC150, PDZRN4, LMX1A, RPL29, SLC5A8, PCED1B, PRRG3, CTSL3P, ZNF283, BACH1, H2AJ, ST6GALNAC3, TMEM45B, ALDH2, DUSP3, LOC100506930, PPP1R3G, PHF2P1, CROCCP2,
CYP1A1, SNORD115-29, MEI1, ABHD14A-ACY1, FLJ33065, H2BC8, CFAP97D1, ART5, GTF2IRD1, LOC400550, SERHL2, ARFGEF3, ZNF154, TLR9, AGBL1, ZFAND4, H3C7, ZNF788P, H2BC12, WBP2NL, FAM9C, ZNF548, ACTBL2, TFAP2A, LRRN1,
ZNF583, KCNQ1DN, PSMB2, ZSCAN18, SNORA70G, CD300A, SCG3, SRSF5, RAB39A, ITGB2, ADGRD2, CFAP95, GALC, VSTM2A, OR13J1, CARTPT, ADAMTS20, AKAIN1, FAM225B, FAM76A, MAP7D2, FBLL1, NLRC5, SCARNA21, FMN1,
FSTL5, WDR86, ZNF264, MEPCE, XKR4, RBMXL3, LOC100507055, DCAF4, MGP, LOC401463, LIMCH1, ANKFN1, LINC00323, ELOVL2, MIR1193, LOC283392, DAZL, FGF13, MAPDA, OR2W5, MIR1306, LOC100132781, GPR83, SYCP2, SGCE,
PABPC1P2, MCF2L-AS1, ZNF850, ANKRD30BP2, GALR2, CR1L, MAP3K21, KIAA1958, LOC100287632, MKX, SNORD36A, TPI1, XIRP1, DYRK1B, NDNF, FAM81A, STK38L, CNTF, ZNF250, LOC653566, METTL8, SNORA11B, FAM181A, ZNF845, MRGPRE,
PCDHGB6, ARX, CBR1, PPBPP2, AFG3L1P, PRDM9, AP1M2, VAX2, FBXW2, MYO1H, LOC647946, LAIR1, LOC441601, NUDT16L2P, LINC00112, CDK5R2, ZNF471, MKRN3, CDKL2, ZC3H14, MAN2A1, HSF2BP, WDR17, LOC729862, TTTY14,
H2AC14, BTBD6, ACTL7A, ZNF594, ZNF345, SDHAF3, CNTN1, ZNF454, FAM217B, ZNF438, GALNS, IGSF21, CECR7, ZBTB20-AS1, P2RY8, ZSCAN32, ATXN10, PHOX2A, CELSR3, MIR519C, PCSK2, MIR216A, LOC100507391, PLD4, MIR622,
KRTAP4-6, SNORD4B, SLC6A5, ZNF561, SCGB1C1, KRABD5, LOC100270746, ANKRD30B, EMX1, ZSCAN12P1, RFPL3, YJU2B, LRIF1, LINC00244, ZNF84, MAN1C1, ZNF717, EPO, SNORD115-43, ILKAP, IRAK4, RNU12, GPC4, SPATA20, EEF2,
LINC00475, PCDHGA2, N4BP3, DDX25, DDX3Y, OR4D5, PM20D1, AGBL4, FLJ35024, CD72, MIR4281, PEG10, STK25, C17orf100, TMEM151A, MT1A, ZNF394, ZNF626, TRIM36, ASB18, POU4F2, MIR377, PSTPIP1, ZNF90, ESRRG,
ADAMTSL4, ERC2, H3C8, MORC2, FAM228A, MARK1, SNX16, TNNC1, SNORD115-17, RANBP17, CAV2, MIR3150B, KRT18P55, MDH2, GALNT3, AHNAK2, ZNF814, OR2M4, WDR74, MIR744, PRMT8, OR2T6, RNF32-DT, CLDN23, TDRD6,
JUP, KIF2B, MPDU1, ZNF207, CDK16, KDM3A, HEXA-AS1, RHCG, SOWAHC, LOC729911, ZC2HC1C, ARL5C, ZIK1, LOC392364, AKAP11, C10orf53, NSA2, EIF5A2, CHUK, RAD51C, COA3, KCNF1, CHMP5, SLC2A8, GARIN3,
TTC14, GOLGA5, LOC100499489, ZNF253, HAAO, OR5L1, BIRC8, CIDECP1, HTR2C, NTSR1, ZFYVE27, JAKMIP1, JUN, LOC100288748, SNORD116-27, EIF4E1B, RAMAC, POM121L2, AKAP10, SNCB, GLT6D1, PAX9, FREM3, NEURL1, MIR520A,
INTS8, BOLL, PLPP4, OR6Q1, ASCC2, LOC100128946, NEAT1, H2BC14, LOC284801, OR4K14, ZFP41, MRPS30, ELOA3P, LMO7, LOC100506810, CPA4, LAPTM5, HTR1B, IL9R, MIR3663, TEX12, KCNJ4, ASTN2, LOC494558, RDH16,
PSCA, NETO1, TRIM42, CLDN11, BARX2, CDH3, LOC100507194, DCK, CRYGN, CTHRC1, PAX8, HSF5, SZT2, LOC650226, R3HCC1L, CDR1, TMEM250, CD47, THAP10, MESD, LAMB2, MT1G, MLX, OR10V2P, SMCR9,
TTBK1, ANKRD26P1, LOC100190940, TRIM4, LINS1, TNK1, SLC28A2, BIK, GLT1D1, IL21R, RPP30, PENK, CYYR1, LOC100505782, ZNF433, LOC100505536, ADORA2B, LOC284751, SLC32A1, ZNF85, CCK, ZNF630, LOC284408, ZNF615, C17orf107,
FZD7, ZNF257, BDNF-AS, MYH7B, HSPA5, ZNF432, SCAND3, NT5C1B-RDH14, C1QL1, PCDHB11, LHX2, SVEP1, UBE2C, LOC647589, SPESP1, KLRC1, ASPSCR1, FZD9, FOLH1, CNTD1, LOC284933, LOC100132273, CLUHP3, LOC100132526, IFT27,
CCDC185, SLC6A7, NPFFR1, VWC2, ZNF562, GRK1, ACAP3, SLC25A51, PLPPR4, SKOR1, CACHD1, MRPS24, TRAPPC2L, AHR, SLC35B4, TRAPPC12, PPCS, LINC01559, EIF3M, FAM117A, MIR296, ZNF229, ZNF663P, SNORA67, LCE3A,
LILRA1, MIR935, MIR323A, MIR25, PIP5K1B, LUC7L2, RMI1, PCDHGA10, MEG3, DYNLT4, C5orf52, MST1P2, DLX6, DMRT3, SFI1, MIR4787, FAM219A, POM121L12, SNX18, KDM2B, ZNF7, SPACA1, LOC441666, GPR135, SOX30,
DCAF4L2, FAM107A, SMC1B, FLJ43390, MTLN, URB1, SLC6A1, GNAO1-AS1, SLC67A1-AS, RIBC2, ZNRF4, SLC10A4, CYP4F29P, DRD5, FBLN7, MYH14, KCNE1, OR2G2, MPHOSPH6, ZNF506, TMEM200C, H2BC9, TMEM272, ARMC5, CD68,
PCDHB13, CCNL2, MIR3129, TPK1, RPS19BP1, BDKRB1, ZNF518B, PTPDC1, SNORA71B, SEZ6L, ADCYAP1, PJA2, SNRPB2, ZNF556, TOR4A, LINC02875, TEKT3, SEMA6D, NAXD, DMAC2L, RARS2, NKIRAS2, FPR1, CPN2, SLC25A3P1,
PRSS30P, MIR632, GALR1, HUS1B, FAM184B, DUSP28, TTLL3, MIR892A, POU3F1, ZBTB45, MIR758, HHEX, RAB40B, NEFM, GUCY1B2, MYADML, OR10P1, LOC100506650, LOC253039, IRF8, ZACN, GPR148, METTL24, LOC100233209, OR4D1,
ZMYM6, CTDSPL2, AMN1, FSIP1, KRT72, ACTN2, MYL5, FOXD3, TEX14, RBSN, SNORA70C, SNORD115-36, CHDH, RIC8A, RANBP1, MEIOC, ZNF564, ZNF335, WDR73, SPIN2A, AARD, KCNC3, TIMCC, EXOSC3, POU3F4,
SHC2, ABHD14B, SUCLG2, OR7G3, PAPOLB, KRTAP19-4, FSIP2, LOC648987, OR1K1, RGS16, GAD2, ZNF678, SNX29P2, GNL3L, MMACHC, MIR329-1, LOC386597, ONECUT1, DKK3, CYP19A1, MRS2P2, TRIL, ZNF699, WT1, SNORD83A,
CCND2, UGGT2, WNT6, ARMC3, KRTAP21-2, IKZF1, PIP4P1, AURKC, SUN3, THBS4, H4C16, NPBWR1, LOC146336, PCED1A, CYP1A2, SESN3, LINC00670, MIR2682, LOC282980, CYP26B1, SLC6A17, MIR1914, ZNF568, BRINP1, ZNF347,
SPATA8, ADORA2A-AS1, MIR124-2, KCNV2, EXOSC2, RARB, RDH13, TRAK1, THNSL2, LOC347411, S100A6, RBM46, ZNF610, ADCY7, WDR93, STYXL1, PROB1, MIR890, NLRP3, GATD1, CCR7, NEU2, GLS2, GUSBP5, LOC440900,
IL20, SLC7A14, ATOH1, KRTAP10-8, MIR4681, MCCC2, BAG1, MYMK, NUP58, RASGEF1B, HAPLN3, FPR3, ZC3H7B, LFNG, PDE4A, CSNK1A1, ADGRE1, NOS3, GATA6, SHROOM2, LOC386758, UBE2QL1, COG2, RBCK1, ZPBP2,
AMER2, PCDHB18P, TMSB4Y, RTL6, ABCA17P, LOC283481, DENR, ACTL8, CFAP20, ZRANB2-AS1, DIO3, KRTAP16-1, KRT32, SNAR-E, MRPL36, SHB, NAPSB, SPTBN4, LRRC49, ZC3H7A, TM4SF19-DYNLT2B, REEP3, ZNF833P, ACOT12, SNX32,
DRC11, PPIG, HARBI1, LOC100506994, OR5P3, LRAT, B3GALT6, DCHS1, ZNF174, ABCA3, MIR659, CHRNA7, FOXO3B, EMX2OS, TMEM205, SLIT2, PGLS, ZNF702P, TOX2, ZNF177, LVRN, PRLHR, OLIG3, SNX8, ZNF383,
ERP29, MIR323B, RBP1, CNPY1, NT5C1B, LINC00226, ADCY1, AP1B1P1, SIX3, TSNAXIP1, PDX1, ST8SIA6, IRF6, LOC157627, PEX11A, MRRF, MCF2L, LOC399708, LOC644649, FLJ45079, NSMCE4A, PTGS2, CALCA, KLHL32, ZNF607,
SNIP1, PLK5, NPY, MLNR, H2BC7, PNPLA6, OLIG2, TSPYL5, IBA57, COCH, ORC3, MRPL46, HEY2, PCSK9, VSNL1, AIP, RPF1, FAT2, GALNTL6, FAM153CP, INF2, ATP9A, MIR4672, OR5AR1, MAB21L2,
LHX1, ASGR2, SLC41A3, SEPT5-GP1BB, BLTP3B, QTGAL, ZNF880, OR10H3, DDX60L, ZMYND12, LOC100132352, FLJ36000, SRY, ECEL1P2, LOC286177, GPR176, FEM1C, LOC440925, ZNF223, PFN3, PAQR9, ACTL9, PIK3IP1, PCDHB14, VENTXP1,
LINC00421, ADRA2B, AFG2B, LOC283914, LINC00028, TMEM260, AKR7L, PCDH11Y, MIR663A, CBS, OR4C6, AKR1E2, MIR3150A, CBLN4, ADAMTS7, OR5J2, SYK, DOK6, ZNF300P1, LYNX1, LOC100293516, DSC3, SNORD115-6, PRRC1, ZNF763,
RPA2, NISCH, CUL5, SUSD1, LILRA2, MIR23C, DNM3, PRR23C, CRHBP, EGR4, LOC144571, GALNTL5, L2HGDH, MED31, SH3GL2, TBC1D23, ATG13, CFAP77, OR3A4P, TASOR, RIC3, PRIMA1, OR2K2, MEFV, LOC400084,
LOC440173, MIR374A, GKN1, EPHA3, ANKRD18DP, PMPCA, PCDHGA11, KLKB1, KDM5D, YWHAH, MGC2889, PLPPR1, MIR153-2, LOC728558, FUBP1, FXYD6, TPO, RTBDN, MIR485, ZNF542P, PTK2B, CCDC116, ANKRD26P3, ADGRG6, RBM44,
LOC100289511, NME6, ST20-AS1, NKAPL, GDAP1L1, OR10H4, ASCL1, CNTN4, MAB21L1, PTGDS, OR4C3, RNF216, MIR3194, NUAK1, CNGA3, LOC338758, NHERF2, PYGO1, TRIM71, SEPTIN10, GPBP1, PCDHAC1, LOC255654, KCND3, ZFP3,
SNORD10, TCF24, FAM181B, WDR4, POTEH, TEX30, ZNF563, ZBBX, PCDHGA6, ZNF582, SCUBE3, LOC100500773, ZFPM1, SCRT1, C10orf88, LOC100507470, KLHL40, MIR93, ARL4C, ADRA1D, KHSRP, PCDHA7, SIX6, POU3F3, NMBR,
GABBR2, CYP4F35P, OR1M1, POLE4, TPTE, OR2C1, MIR3187, IZUMO1, TNS4, WRAP73, LOC653486, MAFB, SOX1, CDA, CACNA1B, H2AC12, NAA35, SLC35F3, MIR668, OR4E2, TMEM167B, FAM225A, FAAH, ZNF137P, SFTA3,
SMIM24, RNF130, NEXMIF, DENND6B, METTL25B, GALNT9, MIR658, GPC2, SNORD115-44, OR2G3, MIR3177, RGS22, SOST, YPEL3, C9orf152, BANK1, PTGIS, OR1L4, COL12A1, LOC730102, EMID1, SOX2, VPS16, FGD3, UBE2S,
HPDL, EIF4A2, DORIP1, LOC283624, SPDYA, LRFN5, LAMC2, MIDEAS, CABP5, SNORA3A, ATG16L1, ABO, MIR494, EFCAB10, EIF1B, LYPD3, KCNIP4, MIR487A, MIR602, C2CD2, ZNF415, MIER2, IFNA6, LINC00111, TFAMP1,
RIPPLY3, ZNF764, ZNF586, CD180, MIR4792, ZNF736, PPM1L, LRATD1, PAK5, MGA, GHSR, PTGER2, THBS1, TMEM61, GPR146, MIR3689F, SNORD115-11, KCNJ8, NXPH1, LOC100506409, RPL7A, LOC154822, HLF, ZNF669, HERC5,
TRIM16, VPS37B, PTOV1, CSF2RA, GABRG3, CIB3, CATSPER1, EGLN3, SNORA17B, TGM3, KCNJ3, GRIK1, RAB4A, ZNF69, SLC6A18, TLX2, DYNC1LI2, STAG3, SCN4A, TMEM215, SGSM1, S100B, FGL1, SETX, PDE1C,
AHSP, MIR888, TNP1, CLEC14A, ASB7, ZNF317, ZNF876P, ARFGAP3, LRATD2, MIR4776-2, TAC1, RPS26, ZNF44, C1orf74, SPAG6, SCT, GCLC, KDM3B, URB1-DT, LOC285972, PGR, KCNG3, ISG20L2, TMEM44, ATF7IP2,
OR5C1, SLEAR, FNDC11, PCDH10, KLHL1, ARC, ARPC4, LOC100631378, WNT1, NLRP11, FAM222B, RAB5C, OR1B1, RUNDC3B, PCDHGB8P, DNAAF2, SMTN, ZNF43, CSPG5, TYW2, SRXN1, TRIM35, OR7G2, LIN7C, EIF1AY,
RIMBP2, MYO3A, VPS18, USP9Y, CSTF2, MIR545, CLN5, VAPB, CCDC174, LINC00612, LINC00474, RHBDD1, PTCHD3, GPR25, LOC154860, LRG1, ERRFI1, ZNF518A, TUG1, HSD52, PHYHIPL, SLC41A1, ANO2, TERC, RLF,
SEMA6A, LOC339166, ZMAT5, TBC1D2, LOC644248, HLX, DPYSL2, DNALI1, TRIM44, MIR185, CCDC71, MED8, MCM3AP, TM4SF19, EBLN3P, CDK20, ST20-MTHFS, ZNF28, OTX2, RBMXL2, PLET1, SPINT1, DCTN4, URM1, ZBTB40,
YBX3P1, CCDC166, RXFP3, GARIN5A, LOC646214, H1-6, GPR50, RBMY1F, MIR647, TMEM38A, GRM7, PIGZ, BTNL8, TMC3, FCN1, TMEM116, WNT7A, ZNF235, TBX22, TEX10, KRT34, PCDHA1, SCYL3, KCNE4, GUCA2B,
NLRP6, CGNL1, MIR3689B, TAOK2, KLHL34, LINC02914, EVI5, KRTAP5-9, LOC100128675, ST14, KCNH8, PUS7L, PKNOX1, SEC14L4, ZNF836, GATM, ANGPTL2, CD5, SHANK3, CH25H, KLHL35, RUBCNL, OR8U8, MIR3143, CTAGE1,
KRTAP2-2, CHMP3, NECAB1, CEP41, OR5D13, LOC100130581, HYI, MAP7, MBOAT2, C15orf40, GUCY2GP, NPM2, TBC1D3, ZNF781, LINC00207, ZNF527, MPZL3, UNC5D, LOC100859930, DSCR8, SHISA9, LRRC8B, PCDHAC2, NRBF2, CYP17A1,
RPL8, IHO1, FSTL4, REG1B, NEFL, MIR9-2, NEK10, MORC2-AS1, MIR218-2, ART1, GLDC, LOC148413, GJD2, CYLC2, FXYD6-FXYD2, MIR4743, LOC157273, HOXD9, CCL20, FNDC9, FAM162B, PROKR2, RBMXL1, PRMT1, HOXB9,
NMRAL2P, SHMT1, HCN1, PCDHB1, SLC13A5, ZFR2, LOC100131176, LINC00921, FOXP2, MIR1197, FLJ32063, CACNA1E, HTR6, ACY3, GCA, RASGRF2, LILRA4, SNORD42A, LOC100506497, RTP5, TMEM108, OPN1SW, CYP1B1, MIR504, MIR124-1,
FLVCR2, MIR134, RBMY2FP, LOC100505715, UGT3A2, SSR1, RPL31, LOC100133612, PABPC3, PLA2G4F, LRP5L, LOC100128788, PCDHGA4, ERG, H2AC8, HTR1D, DNAJC7, ZNF605, ZNF32, LCE3D, OR2C3, ARMH4, OR8K1, PCDHGA12, MIR4535,
APC2, RGMA, SRRM2, KRTAP4-2, CA4, TMED1, TTLL11, CIART, GPR101, MIR3618, SLC3A1, NDUFS6, CDC50B, DCAF8L2, TMEM26, MC3R, MACROD2, C1orf174, LOC143188, ANKRD54, CHRM1, VDR, CXCR6, FAN1, CATSPERE,
GRIA2, TBXT, PDE1B, OR8U1, H3C6, CPLX3, IRS1, TTTY5, SEPTIN3, C12orf76, ZCCHC7, LOC283888, HACD3, SCIN, EPHX4, RRP1B, APLNR, PDHB, RASL10A, MEOX2, SNORD115-5, HPSE2, MLPH, PERM1, HOOK1
